Compounds and their targets, DrugCentral
Organism: Oryctolagus cuniculus

aliskiren: Renin (Q7M3D2; pIC50 7.96; enzyme)
amiloride: Sodium/hydrogen exchanger 2 (SLC9A2; pKi 6; transporter)
androstanolone: Progesterone receptor (PGR; pIC50 6.36; transcription factor)
apixaban: Coagulation factor X (F10; pKi 9.77; enzyme)
benazepril: Angiotensin-converting enzyme (ACE; pIC50 8.7; enzyme)
bepridil: Voltage-dependent L-type calcium channel subunit alpha-1C (CACNA1C; pIC50 4.66; ion channel)
bicalutamide: Progesterone receptor (PGR; pIC50 5.25; transcription factor)
caffeine: Glycogen phosphorylase, muscle form (PYGM; pIC50 4.13; enzyme)
candesartan cilexetil: Type-1 angiotensin II receptor (AGTR1; pKi 9.19; gpcr)
captopril: Angiotensin-converting enzyme (ACE; pKi 8.77; enzyme)
chlorpromazine: Arachidonate 15-lipoxygenase (ALOX15; pIC50 4.797; enzyme)
dabigatran etexilate: Thrombin (thrombin; pIC50 6.26; unclassified)
delapril: Angiotensin-converting enzyme (ACE; pIC50 6.921; enzyme)
diethylstilbestrol: Arachidonate 15-lipoxygenase (ALOX15; pIC50 5.528; enzyme)
diiodohydroxyquinoline: Angiotensin-converting enzyme (ACE; pIC50 6.043; enzyme)
diltiazem: Voltage-dependent L-type calcium channel subunit alpha-1C (CACNA1C; pIC50 4.52; ion channel)
dipyridamole: Arachidonate 15-lipoxygenase (ALOX15; pIC50 5.158; enzyme)
disulfiram: Arachidonate 15-lipoxygenase (ALOX15; pIC50 4.794; enzyme)
dobutamine: Arachidonate 15-lipoxygenase (ALOX15; pIC50 6.223; enzyme)
doxorubicin: Arachidonate 15-lipoxygenase (ALOX15; pIC50 4.867; enzyme)
enalapril: Angiotensin-converting enzyme (ACE; pIC50 6.1; enzyme)
enalaprilat: Angiotensin-converting enzyme (ACE; pKi 8.85; enzyme)
enoxolone: Glycogen phosphorylase, muscle form (PYGM; pIC50 4.18; enzyme)
epinephrine: Arachidonate 15-lipoxygenase (ALOX15; pIC50 5.484; enzyme)
estradiol: Arachidonate 15-lipoxygenase (ALOX15; pIC50 4.947; enzyme)
estriol: Arachidonate 15-lipoxygenase (ALOX15; pIC50 5.064; enzyme)
estriol succinate: Arachidonate 15-lipoxygenase (ALOX15; pIC50 5.06; enzyme)
estrone: Arachidonate 15-lipoxygenase (ALOX15; pIC50 5.181; enzyme)
ethinylestradiol: Arachidonate 15-lipoxygenase (ALOX15; pIC50 5.246; enzyme)
etoposide: Arachidonate 15-lipoxygenase (ALOX15; pIC50 5.497; enzyme)
fosinopril: Angiotensin-converting enzyme (ACE; pKi 8.82; enzyme)
hydralazine: Arachidonate 15-lipoxygenase (ALOX15; pIC50 5.438; enzyme)
indapamide: Arachidonate 15-lipoxygenase (ALOX15; pIC50 5.535; enzyme)
isoprenaline: Arachidonate 15-lipoxygenase (ALOX15; pIC50 5.752; enzyme)
isradipine: Voltage-dependent L-type calcium channel subunit alpha-1C (CACNA1C; pIC50 6.97; ion channel)
ketoconazole: Arachidonate 15-lipoxygenase (ALOX15; pIC50 5.266; enzyme)
levodopa: Arachidonate 15-lipoxygenase (ALOX15; pIC50 5.646; enzyme)
lisinopril: Angiotensin-converting enzyme (ACE; pKi 7.29; enzyme)
losartan: Type-1 angiotensin II receptor (AGTR1; pKd 8.8; gpcr)
lovastatin: Acyl-CoA:cholesterol acyltransferase (ACAT; pIC50 4.77; enzyme)
